Organism: Homo sapiens
Source: ChEA3 tissue library, retina
Content: genes co-expressed with the factor in samples of this tissue

Co-expressed genes (300):
BEX2, VMA22, MAPK4, PCYOX1L, ENO2, SCAMP5, SYNDIG1L, GET1, GLB1L2, DHPS, SMIM10L2A, MOAP1, ARL3, DHRS11, ANKRD33, ZSCAN18, SYNGR1, LIN7A, C11orf71, PCBP3, KBTBD4, SELENOK, PCSK1, GPR137B, CLCNKA,
SLC8A3, NGRN, BBS4, SHROOM2, DNAJC18, ZNF432, MAPDA, TCEAL5, ISCA1, UBE2QL1, SLC6A1, BEX5, AMIGO1, USP11, SLC22A17, GABARAPL1, SLC25A4, ALDOC, MAP4K1, KAT5, BBOF1, GTPBP1, LAMP5, CFAP20, AGT,
APBB1, SPTBN4, PLEKHB1, GPRASP1, ZNF229, OR1R1, RP5-1187M17.10, SNAP25, SYNPR, TCEAL2, ATP8A2, RTN4RL1, DOC2B, PDE6D, CDC42EP4, SEC11C, NDUFA6, MXRA7, GNAZ, ASB8, NGB, ZNF844, PPP2R5B, OSBP2, PCP2,
BRD3OS, SIRT3, NEURL1, SCGB1C1, CRY2, CIRBP, NAPB, ST3GAL5, TMCC2, CLCN4, GUCA1C, VAT1L, GOLGA1, NECAP1, ABHD10, AP3S2, PTPRN, PKP1, VOPP1, KCNJ9, GBA2, CIPC, REEP6, RETREG3, TMEM59L,
DTNBP1, VASH1, SMAP2, STK35, ATP6V1G2, ABCG1, PIP4P1, LRRC23, PPM1H, ATP6V1B2, DYNC1I1, BACC1, PRR35, REEP2, DDC, FAM222A, RRH, SNRPN, GABRG2, RAB18, HS6ST1, KRT40, AANAT, USP2, PTPRN2,
B3GAT1, CDS1, DRD1, SYP, KLHL8, LHFPL4, TMEM221, NRL, HPCAL4, PDE6B, FEV, TUB, PACSIN1, KCND3, PIGH, ROGDI, PPP1R3F, PCSK2, GABARAPL2, CAMK1D, PAIP2B, MC4R, RP11-554D14.2, GLS2, ATP1A3,
DNAJC6, PNMA8B, RDH8, ZPBP, CPNE6, CA2, TCEAL6, MTUS1, TSPAN7, CYTH1, BSCL2, AP3M2, BICDL1, AC025335.1, MT3, NRTN, ARHGAP44, TSPAN3, LAPTM4B, WDR37, ROM1, DTX1, BAALC, ATP6V0A1, SLC24A3,
SEPTIN4, NRXN2, CRYM, KIF1A, HK1, DYM, GNAT1, CDIP1, PLA2G4C, SH3GL2, LPCAT1, LRIT1, AMPH, PRKN, AKAP8L, MID2, TAFA3, KCNH2, SLC32A1, RASSF2, CPLX3, GAS7, PDE6G, CPEB4, PCP4L1,
RAB39B, CNKSR2, ZMYND12, RGS9BP, TERF2IP, LIN7B, GPR162, MADD, KCNJ4, ADD1, GABRR1, GUCA1A, WNK2, SNCB, NTRK2, NGFR, PPP1R16B, CABP4, PGBD5, TSPYL2, HCN1, DSCAML1, ARHGEF9, ABLIM2, NSF,
ZNF875, FAM149A, PHF1, ARSG, NTM, GABRD, OR3A1, CAMTA1, LRTM1, GRIA3, RCAN2, RP11-454P7.3, MARCHF9, NAP1L2, PDXP, UNC13C, PHYH, NAP1L5, SLC6A6, SLC24A1, RP11-358N4.3, GRM1, RIMKLA, ASB13, CDIPTOSP,
SERF1B, ARR3, HLF, GABRB3, GNB5, DBP, ELMOD1, SERPINI1, PRCD, OXR1, ATXN1, IFT22, DOK6, NDRG2, DIRAS2, MEF2C, FEZF1, CDKL2, APOE, RS1, RP11-96L14.7, FXR2, RP5-1028K7.3, CEP120, GRTP1,
MAP1LC3A, SAT2, LBHD1, RHPN2, LIX1, TMEM138, KCTD2, CHRNB2, GUCY2D, CALB2, ATP6V0B, BCL2L13, DRD2, PRPH2, ANGEL1, RPP25, GRIK1, LGALSL, BHLHE23, ESPN, PIP5K1B, OSCP1, HIRIP3, C18orf32, VPS37A

Transcription factor: DMRT2 (doublesex and mab-3 related transcription factor 2)
